positive regulation of lipoprotein lipase activity
Homo sapiens, Harmonizome dataset GO Biological Process Annotations 2023

Any process that activates or increases the activity of the enzyme lipoprotein lipase. (Gene Ontology, GO_0051006)

Link: http://amigo.geneontology.org/amigo/term/GO_0051006
Set type: biological process
Association: gene-biological process associations from curated gene annotations
Measurement: association by literature curation

Genes (7):
APOA4, APOA5, APOC2, APOH, GPIHBP1, NR1H2, NR1H3
